microRNA set: GO0071158 positive regulation of cell cycle arrest
Species: Homo sapiens
Database: miEAA, miRWalk GO mature

microRNAs (90):
hsa-let-7a-5p, hsa-let-7b, hsa-let-7b-5p, hsa-let-7c, hsa-let-7c-5p, hsa-let-7d-5p, hsa-let-7e, hsa-let-7e-5p, hsa-let-7f-5p, hsa-let-7g, hsa-let-7g-5p, hsa-miR-1-3p, hsa-miR-103a-3p, hsa-miR-106b-5p, hsa-miR-10b-5p, hsa-miR-124-3p, hsa-miR-125a-5p, hsa-miR-125b-5p, hsa-miR-128-3p, hsa-miR-1285-3p, hsa-miR-140-5p, hsa-miR-146a-5p, hsa-miR-150-5p, hsa-miR-155-5p, hsa-miR-15a-5p,
hsa-miR-16-5p, hsa-miR-17-5p, hsa-miR-181a-5p, hsa-miR-181b-5p, hsa-miR-181c-5p, hsa-miR-181d-5p, hsa-miR-183-5p, hsa-miR-185-5p, hsa-miR-186-5p, hsa-miR-192-5p, hsa-miR-193b-3p, hsa-miR-196b-5p, hsa-miR-200a-3p, hsa-miR-204-5p, hsa-miR-20a-5p, hsa-miR-21-3p, hsa-miR-21-5p, hsa-miR-212-3p, hsa-miR-214-3p, hsa-miR-215-5p, hsa-miR-22-3p, hsa-miR-221-3p, hsa-miR-222-3p, hsa-miR-24-3p, hsa-miR-25-3p,
hsa-miR-26a-5p, hsa-miR-26b-5p, hsa-miR-27a-3p, hsa-miR-296-3p, hsa-miR-30a-5p, hsa-miR-30b-3p, hsa-miR-30d-5p, hsa-miR-320a-3p, hsa-miR-324-3p, hsa-miR-324-5p, hsa-miR-331-3p, hsa-miR-335-5p, hsa-miR-34a-5p, hsa-miR-34b-3p, hsa-miR-34c-5p, hsa-miR-365a-3p, hsa-miR-370-3p, hsa-miR-375-3p, hsa-miR-378a-3p, hsa-miR-380-5p, hsa-miR-423-5p, hsa-miR-454-3p, hsa-miR-455-3p, hsa-miR-484, hsa-miR-485-5p,
hsa-miR-504-5p, hsa-miR-605-5p, hsa-miR-608, hsa-miR-612, hsa-miR-615-3p, hsa-miR-633, hsa-miR-671-5p, hsa-miR-744-5p, hsa-miR-760, hsa-miR-9-5p, hsa-miR-92a-3p, hsa-miR-92b-3p, hsa-miR-93-5p, hsa-miR-98-5p, hsa-miR-99b-3p
